Organism: Saccharomyces cerevisiae S288C
Source: Gene Ontology annotations
Aspect: molecular function
Evidence codes: IBA biological aspect of ancestor; IEA electronic annotation

Genes annotated directly (2):
- STE2: enables, IEA; IBA
- STE3 (Ste3p): enables, IEA; IBA

GO term: mating-type factor pheromone receptor activity
Combining with a mating-type factor pheromone to initiate a change in cell activity.
Identifier: GO:0004932
Parent terms: is a G protein-coupled peptide receptor activity; is a pheromone receptor activity
Child terms with annotated genes: mating-type a-factor pheromone receptor activity (1); mating-type alpha-factor pheromone receptor activity (1)
